Organism: Mus musculus
Source: miEAA, GO Annotations indirect mature

microRNAs (58):
- mmu-miR-5098
- mmu-miR-340-5p
- mmu-miR-9-5p
- mmu-miR-223-3p
- mmu-miR-324-3p
- mmu-miR-292a-5p
- mmu-miR-466q
- mmu-miR-26a-5p
- mmu-miR-29c-3p
- mmu-miR-3105-5p
- mmu-miR-129-1-3p
- mmu-miR-129-2-3p
- mmu-miR-466o-3p
- mmu-miR-669c-3p
- mmu-miR-181a-5p
- mmu-miR-672-3p
- mmu-miR-29a-3p
- mmu-miR-29b-3p
- mmu-miR-3470a
- mmu-miR-15a-5p
- mmu-miR-1896
- mmu-miR-335-3p
- mmu-miR-3057-5p
- mmu-miR-301b-3p
- mmu-miR-34a-5p
- mmu-miR-149-5p
- mmu-miR-466m-3p
- mmu-miR-466i-3p
- mmu-miR-466p-3p
- mmu-miR-466c-3p
- mmu-let-7b-5p
- mmu-miR-615-5p
- mmu-miR-421-5p
- mmu-miR-466b-3p
- mmu-miR-216c-5p
- mmu-miR-467f
- mmu-miR-142a-5p
- mmu-miR-34b-5p
- mmu-miR-3064-5p
- mmu-miR-362-3p
- mmu-miR-30e-5p
- mmu-miR-214-3p
- mmu-miR-5125
- mmu-miR-290a-5p
- mmu-miR-380-5p
- mmu-miR-770-5p
- mmu-miR-546
- mmu-miR-19b-3p
- mmu-miR-3087-3p
- mmu-miR-425-5p
- mmu-miR-3085-3p
- mmu-miR-1b-5p
- mmu-miR-377-3p
- mmu-miR-329-3p
- mmu-miR-3110-5p
- mmu-miR-466f-3p
- mmu-miR-342-3p
- mmu-miR-3066-5p

microRNA set: autophagy of mitochondrion (GO:0000422)
